Organism: Sus scrofa
Source: Gene Ontology annotations
Aspect: cellular component
Evidence codes: IEA electronic annotation

Genes annotated directly (1):
- AP5Z1: part of, IEA

GO term: AP-5 adaptor complex
An AP-type membrane coat adaptor complex that in humans consists of beta5, zeta, mu5 and sigma5 subunits and is found associated with membranes in the endosomes; it is not clear whether AP-5 forms clathrin coats in vivo.
Identifier: GO:0044599
Synonyms: adaptor protein-5 adaptor complex
Parent terms: is a AP-type membrane coat adaptor complex
